# MP_ABNORMAL_EYELID_DEVELOPMENT

Organism: Mus musculus
Source: MSigDB 2026.2.Mm, Mammalian Phenotype Ontology

aberrant formation of the skin folds covering the front of the eyeball

Members (36):
Adam17, Alx3, Alx4, Apaf1, Axin2, Bcl11b, Dsc1, Eda, Egfr, Fras1, Igf2, Ikzf2, Jun, Limk2, Lrp6, Luzp1, Map3k1, Myo10, Nectin1, Nfib, Osr2, Pax6, Porcn, Ppfibp1, Ppp1r13l,
Sec24b, Sfn, Ski, Tbx10, Tcf7l1, Tgfa, Tmem209, Tnrc18, Ubn2, Vangl2, Wiz

Exact source: MP:0009651
